acrofacial dysostosis Rodriguez type
Homo sapiens, GenCC gene-disease validity submissions

Identifier: MONDO:0008714

Genes (1):
- SF3B4 (splicing factor 3b subunit 4): supportive (autosomal dominant, Orphanet) PMID:27642715
